Organism: Homo sapiens
Source: Biocyc, Enrichment Map gene sets

Genes (5):
- PADI1 (peptidyl arginine deiminase 1)
- PADI2 (peptidyl arginine deiminase 2)
- PADI3 (peptidyl arginine deiminase 3)
- PADI4 (peptidyl arginine deiminase 4)
- PADI6 (peptidyl arginine deiminase 6)

Pathway: protein citrullination
Identifier: PWY-4921
